# GRK4 (G protein-coupled receptor kinase 4)

Organism: Homo sapiens
Source: KEA3, STRING.bind library
Content: physical partners from STRING

Interacting proteins (12):
- ARR3 (arrestin 3)
- CALM2 (calmodulin 2)
- CALM3 (calmodulin 3)
- SAG (S-antigen visual arrestin)
- ARRB2 (arrestin beta 2)
- ARRB1 (arrestin beta 1)
- CALM1 (calmodulin 1)
- ADRB1 (adrenoceptor beta 1)
- SMO (smoothened, frizzled class receptor)
- ADRB2 (adrenoceptor beta 2)
- GRK3 (G protein-coupled receptor kinase 3)
- GRK2 (G protein-coupled receptor kinase 2)
